Organism: Homo sapiens
Source: ChEA3 tissue library, breast
Content: genes co-expressed with the factor in samples of this tissue

Co-expressed genes (300):
RNF139 ERCC6L2 ZDHHC20 ZNF525 ZNF12 ZFP1 CAND1 FANCM SIKE1 ZNF510 PPP6R3 NRAS ZNF572 ZNF254 ZNF627 INPP4B ZNF624 PRELID3B RBAK ZBTB6 SOCS4 APPBP2 HECTD1 MED13 BZW1P2
ZNF443 CSDE1 BAGE2 DDX6 RPS6KB1 CMTR2 CCNT1 NBN RBM27 ZNF484 INTS2 RALGAPA1 SP3 SAMD15 SLC25A24 ATMIN PPP4R2 ZNF14 ZNF816 PPP1R15B TBK1 TLK2 BRIP1 DHX9 DHX40
C3orf38 ARHGAP12 ZNF433 TOP2B SPOPL KLHL28 EPB41L5 ATAD2B SPICE1 ZNF252P MATR3 ZBTB11 RPE TRIM37 RNGTT ZBED6 CPNE3 MAP3K2 OTUD6B ZNF148 MIER3 ZNF184 BCAS2 BRCA2 ZBTB1
FBXW11 NMD3 DPY19L4 UBE4A GSKIP CLTC TYW2 GAPVD1 SLC38A1 ZNF217 AP4E1 FAM106DP HIPK1 GNA13 IDE WDR20 ASB7 ZNF468 ALG10 BRWD1 ZNF654 SMG8 TMEM184C PDIK1L ZNF28
ARID2 TUBD1 BAG5 STYX EIF4B PLCG2 NCOA3 ATXN7 HEATR6 WAPL COIL ZNF808 SACK1B RP3-382I10.7 SCAF8 ARPP19 RANBP2 STAG1 PDS5A DCP2 CRNKL1 ZUP1 ZFP62 ZBTB2 SMG1P5
BIRC6 ZNF564 RANBP17 USP38 USP32 RAB22A NOL11 TRPM7 CHD6 DDX20 SPTSSB MAN1A2 KDM5B MAP4K3 CHD8 LMBR1 PARG PTPN4 PLEKHF2 ZNF267 RRN3 SKA2 ZMYM2 VANGL1 ZNF227
RP11-15E18.5 TRIQK CSTF1 XRN2 LARP4 DNAAF2 SCAMP1 ZBTB33 PPM1D RBM12B AZIN1 NAA50 RAD54B SIX4 B3GALNT1 PARD6B ZNF410 DCAF13 AGGF1 ZNF732 NRIP1 DMRTA1 KB-1562D12.3 RMDN1 MB21D2
GABPB1 BCLAF1 SETX TADA1 UBR3 PANK3 FAM91A1 PSMD6 ANKRD18EP GPHRB MAP10 PHLPP2 ATR SPAST MAPK6 ATP6V1A SRBD1 SLC2A3P4 UBR5 SNRPGP4 TSGA10 H3C8 CEP15 SMARCA5 AP1G1
ZFP90 CSNK1G3 THOC2 PIK3R4 MREG HENMT1 SNX4 C2orf69 SBNO1 ZNF322 CEBPZ H2AC20 RC3H2 NUCKS1 NCBP1 FAM185A PRMT9 TSPYL1 ZNF138 H3C6 RLIM PCNX1 G2E3 H1-5 ZNF761
ATP11C ADNP2 HAPSTR1 VMA21 PRKAR1A ATG2B EXOC6 TOPBP1 OSGIN2 MED7 DCLRE1B ANKIB1 HMGN1 USP37 PMS2 LRRC58 DMXL2 TASP1 ZNF823 DNAJB9 NPM1P26 PSPC1 DNAJB14 TMED8 CDC40
XPO4 TRUB1 DHX15 FIGNL1 PDS5B ZNF286A TMX1 DMXL1 H2BC6 TPTE DNAJC13 PALB2 KLHL11 H2BC10 XRCC5 H2AC21 TOGARAM1 DNA2 COG3 ZNF887P LNX2 SYTL2 ZBTB41 ORC5 GAN
DDX43 SNX14 WASHC4 R3HCC1L FASTKD2 STX6 RP11-556O9.4 SLC9A2 SRSF1 TMEM38B OXR1 HLTF CAPZA1 RP5-1049G16.4 POLR1B MORC3 WDR47 MIB1 FHIP2A HNRNPLL ASTE1 TTF2 LTN1 ABHD17B CNOT6

Transcription factor: ZNF845 (zinc finger protein 845)
